Relations of Homo sapiens FAM76A in curated interaction databases, through Pathway Commons

FAM76A interacts with ATXN2L (BioGRID) [PMID 24981860]; CCNL1 (BioGRID) [PMID 24981860]; CSNK1D (BioGRID) [PMID 24981860]; DDX42 (BioGRID) [PMID 24981860]; ELAVL1 (BioGRID) [PMID 19322201]; FAM76B (BioGRID) [PMID 24981860]; G3BP2 (BioGRID) [PMID 24981860]; KMT5C (IntAct/BioGRID) [PMID 24981860]; MFAP1 (BioGRID) [PMID 24981860]; NSRP1 (BioGRID) [PMID 24981860]; PPP1R10 (BioGRID) [PMID 24981860]; PRP4K (BioGRID) [PMID 24981860]; PRPF38A (BioGRID) [PMID 24981860]; PRPF40A (BioGRID) [PMID 24981860]; SMC3 (IntAct/BioGRID) [PMID 30021884]; SPTLC1 (BioGRID) [PMID 35271311]; TOX4 (BioGRID) [PMID 24981860]; YY1 (BioGRID) [PMID 24981860]; ZRANB1 (BioGRID) [PMID 35944360].